Organism: Homo sapiens
Source: Harmonizome dataset COSMIC Cell Line Gene Mutation Profiles
Set type: cell line
Association: gene-cell line associations by mutation of gene in cell line
Measurement: gene mutation by data aggregation

Genes (481):
GPR52, RFWD3, FLNA, CSPG4, CLK3, MYO9A, PTCHD4, SLC26A2, DENND1A, AKT3, SLC6A12, FIGN, MIEF1, RBM39, SLC20A1, HMGB1, DCLK3, NRXN1, GPCPD1, FRG1BP, RASSF2, SLTM, NAA40, CENPL, FBXW2,
BARHL1, TTC39A, ARL4C, LRRC8A, ARHGEF12, ADAMTS7, RND3, ELP4, EIF4G1, VPS13B, CAB39, GRIA4, HRCT1, PLEKHA6, MYO1E, CUL3, PLCG1, ZNF281, RALGAPB, RBFOX1, MEIS2, UNC13B, OTOGL, MAP4K4, HIRA,
RANGAP1, ARHGAP15, TSPYL6, CSPP1, POT1, TUBA1B, MYT1, TAF1L, GUCY2C, HES1, ZNF169, CCKBR, KCNH1, GCN1, JPH1, PPP1R12B, IL17RD, PURG, RXYLT1, WDR26, PKHD1, INO80D, ZNF292, LHFPL1, ARGLU1,
ZSWIM1, EIF4E2, TRIP11, HAO1, TNR, ILF3, KAT6A, SYMPK, WDR97, HSPG2, ZBTB18, FGFRL1, MAPK6, TLK1, TLE2, RBM6, LMNA, ZNF148, B3GALT2, CACNA1E, FAT4, APP, GLCE, MUC16, ARHGAP45,
SLC15A3, GALNT14, RAD54L2, SAGE1, AGFG1, H2AX, GAPVD1, RALGAPA1, IFIH1, ANOS1, MAGEC2, CSTF3, HCN2, PFKFB2, MADD, ZBTB26, ARHGEF11, SEC61A2, SUV39H2, LHX4, GTF2E1, NFASC, OPA1, RPL9, SEPTIN7,
CHN1, DYNC2H1, VPREB1, HTR1D, HOXC9, KCNH7, HLA-B, FAM187A, PABPC1, UBE2L3, CASR, ZNF354A, OR4A15, DLX1, NCOA2, LRP1, FAT3, AQP7, ADAP1, TBR1, TP63, PHF20L1, RALGPS2, KCNQ4, CWC22,
ITSN1, ZNF609, RNF20, TSLIG3A, NR4A2, ZNF98, IFT70A, ADGRD1, CILP2, KLHL23, HOXC6, KRT2, RBMX, IDH3B, TP53BP1, DAB2IP, FAM91A1, PCMTD1, SLC5A3, RIMS3, INSM1, PKD1L1, PSMB4, SRRM2, HOXA13,
TTC3, PRPS2, CIRSR, IPO5, S100A13, CACNG2, VWC2L, RELCH, ZCCHC2, CSMD2, BCL2, MEGF11, WDR64, PRRC2B, CTCFL, SIX2, TTC7B, CLCN3, CNTNAP5, SERF2, MYO10, DYRK1A, ZEB2, RUNX1, EPB41L4A,
ZBTB20, MAF, PRKACG, HERC1, SCAF4, PBX1, EIF4G2, SMARCAL1, SCAMP5, EFCAB10, ZNF816, NRP2, WT1-AS, LMO7, XKR4, ARID3B, ZFHX3, GAB4, GRIN2C, MBD5, MAPKAP1, NSD3, SMPD1, FRG1, MAN1A2,
KCNB1, RAPGEF4, SCN1A, TRPS1, IL1RAP, ATXN3, EN1, DPP4, HNRNPR, PRAMEF2, STRBP, PRAMEF1, OLFM1, NPTN, NF2, RIMS1, ESRP2, STRAP, TFAP2D, RASAL2, ADNP, RPL15, HIGD1B, TUBA1A, SON,
SLC29A4, PRRX1, RHPN2, PIPOX, SENP7, SLC35C1, HOOK1, DDX31, SATB2, TNRC6B, SCN3A, KIF3B, PIKFYVE, OR2W3, ZBTB21, COL19A1, HEXD, BAZ2B, RC3H2, EPC2, GARIN1B, LARP4B, HOXD9, TXNRD1, FAT2,
KCNJ9, ENPEP, SNAP25, TP53, PKP4, WT1, DSCAM, LMOD2, NEB, RABGAP1L, LRP4, PBX3, OR12D3, AMBRA1, MGA, NUP188, ANKRD20A1, MSTN, ZBTB37, VGLL3, RCOR3, DST, DGCR8, UBE2E3, ZNF699,
NALF1, ABL2, HIPK3, GRIN2B, MLLT10, CHD6, ZNF408, LRRC3B, TTN, TCERG1, OPTN, GPR83, ANK3, ATP6V0B, RBM12, GADL1, NFATC2, HOXD11, CTNNA3, SP3, BBS4, PRTG, AGAP1, JPH3, KCNK5,
RPS6KC1, ZNF25, ZNF584, VWA2, HOXD8, RAB14, LRRC55, PROX1, FAM120B, SF3B1, CNTNAP4, NR6A1, PHF3, ITFG2, OLA1, ESRRG, VPS11, COPS2, PRAMEF11, TTI1, MNS1, MSANTD2, PHF21A, SLCO4A1, CDAN1,
PARP14, IRS4, EPDR1, ZBTB43, DZIP3, ATRN, NEO1, B4GALT1, CEP170, LHX9, FRMD5, CREB1, CLU, UPF2, AXIN2, GRB10, ZCCHC14, PTPRB, MDM4, AGBL1, SLC40A1, RNF111, LRPPRC, EXT1, FAM78B,
TRIP12, QKI, RFX7, ADGRB1, CDK5R2, KCNJ3, BRD1, ABCA12, BPIFB6, ADGRB3, PPIP5K2, FILIP1L, MAML2, MAP3K20, ZCCHC3, CREBBP, CSF1R, NIPBL, ZNF106, NOTCH1, WSCD1, SOX1, SIGLEC9, CAMKK1, NLRP12,
MAST3, SMG7, PCNP, IFI16, VANGL2, WDR20, COQ7, NF1, NFAT5, HOXC4, FMN2, MXRA5, CDH8, MSL2, QRICH1, CCNT2, DIP2B, ZC2HC1B, GRIN1, RPS6KA3, KANK3, ZNF835, LRP1B, IVNS1ABP, MTDH,
UNC5D, KLF7, ROBO2, VCPIP1, ANKRD17, RIMS2, ARHGAP31, SCN2A, USP36, PRMT2, ABHD12, ARMC8, PRDM10, ABCC5, NFIX, IKZF2, PAX6, HOXD10, LMX1B, HOXC8, KMT2A, PAXBP1, CACNG4, PPP1CC, CASP8AP2,
KHNYN, EPHA6, GIGYF2, CHIC1, TAF15, SEC22A, TNFRSF11B, CRY2, IGFN1, MFF, EIF4A2, GJD2, SLC44A4, CDC42BPA, ZCCHC7, NDUFS1, SPI1, CD300A, NCOA6, CSRNP3, KLHL20, BRINP3, CSAD, RGS7, PPIP5K1,
WTAP, P2RY4, MB21D2, PPP1R3G, SYNCRIP, PRKCE

Set: S-117
